Organism: Homo sapiens
Source: miEAA, NPInter mature

microRNAs (17):
hsa-miR-124-3p, hsa-miR-199b-3p, hsa-miR-199a-3p, hsa-miR-520g-3p, hsa-miR-148b-3p, hsa-miR-4255, hsa-miR-377-3p, hsa-miR-1266-5p, hsa-miR-3174, hsa-miR-345-5p, hsa-miR-520h, hsa-miR-192-3p, hsa-miR-378a-3p, hsa-miR-575, hsa-miR-596, hsa-miR-1262, hsa-miR-324-3p

microRNA set: RFC1
